Organism: Rattus norvegicus
Source: Gene Ontology annotations
Aspect: biological process
Evidence codes: IBA biological aspect of ancestor; ISO sequence orthology; TAS traceable author statement

Genes annotated directly (3):
- Crot (carnitine O-octanoyltransferase): involved in, TAS PMID:11790793
- Slc27a1 (solute carrier family 27 member 1): acts upstream of or within, ISO | involved in, IBA
- Slc27a4 (solute carrier family 27 member 4): acts upstream of or within, ISO | involved in, IBA

GO term: medium-chain fatty acid transport
The directed movement of a medium-chain fatty acid into, out of or within a cell, or between cells, by means of some agent such as a transporter or pore. A medium-chain fatty acid has an aliphatic tail containing 6 to 12 carbons.
Identifier: GO:0001579
Parent terms: is a fatty acid transport
